Organism: Homo sapiens
Source: Harmonizome dataset TISSUES Text-mining Tissue Protein Expression Evidence Scores
Set type: tissue
Association: protein-tissue associations from automated text-mining of biomedical literature
Measurement: association by text-mining

Genes (527):
CFL1, CRP, ANKLE1, LAX1, ASPSCR1, CARD16, TARS1, CA6, BGLAP, ALB, ALPP, ALPL, ALPG, MBD5, BMP2K, CAPN15, PTH, INS, ANKLE2, CST7, PMP22, ACE, F8, GPATCH1, SMIM21,
PDZD7, GDF5, MYH3, BCKDHA, NOTCH1, SECISBP2, MRAP, WRNIP1, ARL2BP, WHRN, AHSG, VDR, ADGRV1, CALCA, NOG, SIK1, XAGE2, FAM120A, F2, IL1B, TNF, SOST, FLNB, UBE2K, GPR148,
CES1P1, PGRMC1, MCOLN3, SHBG, ZNF516, TLE5, ACAN, HOXA13, PTGR3, IGF1, SRCIN1, IL6, USH2A, RBBP9, COG2, HOXD10, DEGS1, NDUFB8, TCHP, CD79A, TNNT3, MLX, COL9A2, TNFRSF11B, HBA2,
TNFRSF1B, MIOS, TRAPPC9, ZC3H12D, TRPC4AP, NXT1, HOXD13, UBA5, CNNM1, ZNF675, DOCK8, BMP7, SLC51A, INTS5, NMS, UBA52, RINL, MMP13, MMP2, MMP9, CACNA1F, CD4, CLEC3A, ZNF407, CAMP,
CLEC2B, CLEC10A, SUN3, SELENBP1, PLAT, EMD, FOS, HSCB, PHB2, ZFPM1, BMP2, GGT1, CST3, CROCC, MFF, ETV3, NALF2, EML2, MMP3, CELA2A, TMEM135, MYH8, COMP, ASRGL1, MT4,
SPAST, BCS1L, FBLIM1, TAC1, SETD1A, SOS2, MAFB, JAML, SERPINC1, PRSS21, AP2A2, ESR1, MB, PAGE1, COL9A3, GJB1, DNAJC6, CLEC3B, HINT1, NCOA1, TNNI2, IDS, ALG12, CPN1, CD68,
VSTM1, ICAM1, FN1, REN, APOB, FAM3C, VCAM1, SPP2, SMTNL1, SUGP1, GDF6, LST1, METAP1, COL2A1, F9, GALNS, CXCL5, COL6A2, FCF1, JMJD6, ARSL, BBS2, PTPRQ, HOOK2, LATS2,
RNASE3, AGFG2, COL1A1, WNT16, SAA1, GGT2P, DCXR, MAP3K14, HBA1, DPY30, FGFR3, TPM2, SZRD1, CYP27A1, MPZ, TOE1, NGF, CCL2, MED29, RCCD1, ECE2, SERPINE1, CANT1, COL6A3, TYROBP,
TSPAN7, COL7A1, MMP12, PRKAR1A, ADIPOQ, NTRK1, VEZT, TSHZ1, DSCR8, PITX1, PIN1, PLG, VWF, KCTD5, RDH11, MYOT, CCL8, CKAP5, STYX, TTR, PART1, AGAP2, MIEN1, CYREN, HOXD11,
MIER1, MTHFR, SMUG1, NCBP1, DNAJC16, TNC, SOD2, PPT1, SAP30BP, GREM2, FGG, F7, RIMS2, PRG4, TPRG1L, FUT2, KANK1, TNFRSF4, RNF112, EXT1, FYRD1, TSPO, GOT2, UBA3, AKAP11,
KIN, GNB3, FANCB, DTNBP1, PHF20, MMP1, DYSF, FBL, FBN2, HFE, DACT3, METAP2, FXYD1, WLS, TNS3, ATCAY, AKT1, WDR77, LEP, ATP5MC3, MATK, TCAP, TNXB, VPS13D, SP6,
ESPN, CD34, TNXA, APOE, MMP7, PTGR1, NCS1, MPIG6B, KCNJ13, GABBR1, SPSB1, PFDN4, SARNP, VPS33B, ENDOU, KHDRBS3, MEGF6, ITGA2, ACP3, WIPF3, GPANK1, RSPO3, AAAS, LSR, UNCX,
CTDSP2, GLMN, GLB1, TNNT2, RASD1, KNG1, MNX1, IGFBP3, TAAR8, PLA2G7, PCYT1A, HLA-C, FBLL1, MGAM, GOT1, PCNA, LRP5, ZNF77, MYH7, FBXO42, CYP4F22, HOXC11, IGLL5, HMGA2, RBPMS,
ITLN1, ECE1, CREB3L2, SCN10A, SEPTIN1, B2M, BAG2, RCE1, CMC1, PRRC2A, AGK, PTGS2, PER3, ACSM2A, EDN1, SERPINA9, DSE, SERF1A, SERF1B, APOA5, NPS, HLA-DPB1, FGA, PPARG, PRICKLE1,
CD59, ATP2C1, IARS1, ALDH4A1, FBXW2, MATR3, F5, ESR2, TBCA, BET1, CASP3, FGF23, ABCB4, TGFB1, FLT1, CEP104, PTPRR, DNAJC22, ADD1, DNAJC15, CAT, FTL, RNF25, KLK8, LSS,
FRY, MAP2K7, GGA1, FTH1, BEST3, PER1, HAS3, BIN2, NAA50, MMP8, PPP1R3C, OR4F29, BSX, NF1, ZCCHC7, NDUFS4, KMT2A, CPZ, MIB2, EMP1, IL1RN, FLVCR2, MOCS2, VPS11, REXO2,
TERF1, EML1, INHBB, CHAD, IRF3, DVL2, PKLR, ENO3, ASPH, MTM1, IBSP, PKM, PLEKHN1, CNTN2, SULT1A2, PPARGC1B, OPCML, ANKH, WRAP73, KRT15, PEX14, TNFRSF11A, KRT5, SERPINA2, TGFBI,
PHF1, FMOD, VEGFB, HTRA1, YME1L1, CD109, FES, CTNND1, SLC22A8, C1S, UST, TBX4, FSTL1, NTM, ATAD3A, ROM1, GCM2, DPP4, DUOX2, DUOX1, KRT7, CTNS, MRPL49, PIGR, SPTBN1,
HEATR6, SMAD9, SHOX, CHGA, SFTPC, DSP, PIDD1, SI, KL, HSD11B1, DSPP, FGF10, MIB1, IGLV2-14, PC, CDC73, DCSTAMP, NES, CMKLR1, AQP1, CUX1, SPP1, DKK1, WRN, KCNK2,
WNT10A, FABP6, DHODH, PPP3R1, LRRC25, PCSK7, NAA10, CEBPZ, LEO1, YIPF1, HOXD12, LY96, RER1, VIM, PTN, OPA1, FXN, RORA, AURKAIP1, ESRRA, CLK1, TANK, TSKU, MTR, TRIB1,
ABRA, CDAN1, CYGB, C3, GDAP1, SACS, RARRES2, FOXD3, B4GALNT2, PEX6, TPM1, CA8, SELP, POMP, CERT1, CP, HPR, BMP3, AFP, HSD11B2, SUB1, FOXM1, ZNF135, TRPV1, SLC7A11,
CR2, COL9A1

Gene list: tarsal bone
Any of the seven bones of the tarsus. The seven bones constituting the articulation between the foot and the leg-the talus, calcaneus, and navicular, in the proximal row; and the cuboid and the lateral, intermediate, and medial cuneiform bones, in the distal row. (BRENDA Tissue and Enzyme Source Ontology, BTO_0002343)
